# CDP-diacylglycerol-serine O-phosphatidyltransferase activity

Organism: Sus scrofa
Source: Gene Ontology annotations
Aspect: molecular function
Evidence codes: IEA electronic annotation

Catalysis of the reaction: CDP-diacylglycerol + L-serine = CMP + O-sn-phosphatidyl-L-serine.

Genes annotated directly (1):
- PTDSS2 (phosphatidylserine synthase 2): enables, IEA

Identifier: GO:0003882
Parent terms: is a CDP-alcohol phosphatidyltransferase activity
